Organism: Xenopus tropicalis
Source: Gene Ontology annotations
Aspect: molecular function
Evidence codes: IBA biological aspect of ancestor

Genes annotated directly (1):
- bsnd: enables, IBA

GO term: chloride channel regulator activity
Binds to and modulates the activity of a chloride channel.
Identifier: GO:0017081
Parent terms: is a ion channel regulator activity
